MBNL2 (muscleblind like splicing regulator 2)
Homo sapiens, ChEA3 tissue library, circulatory

Content: genes co-expressed with the factor in samples of this tissue

Co-expressed genes (300):
SMAD5, EEA1, PRKD3, BBX, CUL5, CAMSAP2, GABPA, DPP8, PPP4R2, PJA2, ATF2, CREB1, SOS2, DNAJC10, MAN1A2, ZC3H11A, LTN1, CHM, TTC3, ZKSCAN8, CCSER2, PPP1R12A, APC, SCYL2, EFR3A,
TRIM33, SIKE1, ZNF148, DCUN1D4, RBM27, XIAP, FNDC3B, MED13, POLK, NCKAP1, UBE3A, VPS54, CFAP97, NCOA3, ZYG11B, RBM26, UEVLD, SMC5, ANKRD17, ZHX1, FER, ANKRD26, OXR1, SENP6, PANK3,
BTAF1, EVI5, CHD9, PHF20L1, PPP4R3B, TAOK1, OSBPL8, DICER1, TRIP11, LRP6, KIF5B, CLOCK, FBXL3, SECISBP2L, LATS1, CCDC186, UBXN7, APPL1, ZEB1, ROCK2, CHIC1, VPS13A, FEM1B, ZNF770, RAB11FIP2,
DIS3, APPBP2, NEK1, GOLGB1, PRKAR1A, ZNF12, ZNF354C, ZBED6, RPS6KB1, TMEM106B, CACUL1, SRGAP2C, MIB1, ADAM10, POLR2M, CEP120, ATRX, MIA3, PDS5B, MINDY2, ZNF841, ZBTB41, ARL5A, CDK13, RNF217,
SMAD4, EPM2AIP1, PIK3CA, GNAQ, PCM1, ZNF322, PYGO1, SNAPC3, SP3, PGAP1, IFT80, RHOT1, ARID2, USP47, KIDINS220, PIKFYVE, FNDC3A, PIBF1, PPIP5K2, NIN, DMXL1, ZFC3H1, NUFIP2, PLEKHA1, ZNF605,
METTL15, SBF2, STRN, ZNF24, DAAM1, DNAJB14, NEMF, AKAP11, ABCD3, NPHP3, SOS1, TNRC6A, DBT, CNTLN, ARHGEF12, LRIG2, TASOR, CCDC6, GOLGA4, RAB30, PTAR1, IBTK, KIAA0232, CPSF2, GLS,
ZMYM2, WDR5B, PIAS1, ERBIN, ZNF189, ZNF254, ZBTB11, PEAK1, CEP290, CPLANE1, RUFY3, HCFC2, CPD, ARHGAP42, REST, RB1CC1, SLC33A1, ZNF470, CILK1, TULP4, FBXO30, JMY, ATXN1, BRD10, PPM1A,
RBAK, SOCS4, DCAF10, TBL1XR1, STXBP4, SETD5, SBNO1, MON2, FRS2, TMED5, SPOPL, RABEP1, LYSMD3, ZNF84, ARHGAP5, LRRC58, RIF1, RBM41, IRAK1BP1, SCAF11, COG5, AP5M1, HELZ, DCUN1D1, ZDHHC17,
TPR, XRN1, DIAPH2, MANEA, CTDSPL2, ZZZ3, SYNJ2BP, SLC35A3, MFN1, IL6ST, KTN1, UTP14C, ARHGAP21, RC3H2, ACAP2, THOC2, STAM2, EPS15, ZNF248, ZBTB38, TTC21B, MED13L, MYO9A, BMP2K, GOPC,
RUFY2, HECTD2, NCOR1, BRWD3, ZMYM4, RAB3GAP2, TUBE1, TRIQK, TBC1D23, DPY19L3, ZNF644, LIN7C, SMC6, ZNF639, PIK3C3, POLI, WWC2, TBCEL, PCNX1, ZFYVE16, ZNF25, MICU3, ZNF626, FYTTD1, HSPA4L,
ZNF776, ERCC4, ERCC6L2, PDE8A, SESTD1, DST, RASA1, DCAF17, ZNF638, PTPN4, ARFGEF1, ZDHHC21, ZDBF2, MLH3, FBXL4, ARIH1, LCA5, TMX3, PRPF39, AGL, STXBP5, USP46, BNIP2, VCPIP1, ATG2B,
SLK, CSNK1G3, MTRNR2L12, HAPSTR1, USF3, TOP2B, GABRE, RIC1, ITGAV, PURA, ANKIB1, PBRM1, WAC, ZNF510, TRIM23, RGPD6, ZNF587, GFPT1, EDEM3, SRPK2, OPA1, ASH1L, CASD1, RBM12B, JAK2
